Organism: Homo sapiens
Source: Harmonizome dataset HMDB Metabolites of Enzymes
Set type: metabolite
Association: protein-metabolite associations by manual literature curation
Measurement: association by literature curation

Genes (34):
- CES1 (carboxylesterase 1)
- CPT2 (carnitine palmitoyltransferase 2)
- PNPLA4 (patatin like domain 4, phospholipase and triacylglycerol lipase)
- CETP (cholesteryl ester transfer protein)
- APOB (apolipoprotein B)
- APOA5 (apolipoprotein A5)
- LIPF (lipase F, gastric type)
- MOGAT2 (monoacylglycerol O-acyltransferase 2)
- PNLIPRP1 (pancreatic lipase related protein 1)
- APOE (apolipoprotein E)
- MGLL (monoglyceride lipase)
- MTTP (microsomal triglyceride transfer protein)
- CPT1B (carnitine palmitoyltransferase 1B)
- CEL (carboxyl ester lipase)
- DGAT1 (diacylglycerol O-acyltransferase 1)
- APOC3 (apolipoprotein C3)
- LIPG (lipase G, endothelial type)
- LIPE (lipase E, hormone sensitive type)
- DGAT2 (diacylglycerol O-acyltransferase 2)
- PLB1 (phospholipase B1)
- MOGAT1 (monoacylglycerol O-acyltransferase 1)
- CPT1A (carnitine palmitoyltransferase 1A)
- APOA4 (apolipoprotein A4)
- LIPA (lipase A, lysosomal acid type)
- PNPLA3 (patatin like domain 3, 1-acylglycerol-3-phosphate O-acyltransferase)
- CD36 (CD36 molecule (CD36 blood group))
- PNLIPRP2 (pancreatic lipase related protein 2 (gene/pseudogene))
- PNLIP (pancreatic lipase)
- LIPC (lipase C, hepatic type)
- P4HB (prolyl 4-hydroxylase subunit beta)
- LPL (lipoprotein lipase)
- APOA1 (apolipoprotein A1)
- SLC27A1 (solute carrier family 27 member 1)
- MOGAT3 (monoacylglycerol O-acyltransferase 3)

Gene list: TG(14:0/22:5(4Z,7Z,10Z,13Z,16Z)/20:5(5Z,8Z,11Z,14Z,17Z))
Link: http://www.hmdb.ca/metabolites/HMDB42747
